Organism: Homo sapiens
Source: Enrichr library Cancer Cell Line Encyclopedia
Set type: genes highly expressed in a cancer cell line relative to other lines
Resource: https://portals.broadinstitute.org/ccle/home

Genes (367):
BCAS4, MTSS1, PER1, IFNLR1, ABCB4, LRRK2, IPO8, MAST3, C3orf36, ZNF581, R3HDM4, DDN, ZNF296, NCR3, SESN1, GGA1, KCNN3, CDK5R1, IPCEF1, BLNK, CD19, CD52, FCMR, CD300C, FMNL3,
ASB2, CD79B, MS4A1, MIER2, TCL1A, KDM4C, LOC100288152, TSPAN33, TFEB, RXFP3, CYRIA, SEMA4D, FLJ43390, COL4A3, LETMD1, MIOX, DNAJC14, LOC144438, STIM1, CD48, HLX, YPEL4, RFX3, SNX22, MTMR14,
LOC100505564, VAV2, SPI1, CD79A, LOC155060, IGLL3P, EZH1, COL8A2, RAB37, TNF, SLC15A3, MMP17, HAPSTR1, RCVRN, GLRA3, KMT2D, ATXN7L2, TAMM41, LYL1, LSM11, LOC100505746, NIBAN3, RAD51B, REM2, DDX23,
GAPT, GRAP, ZC3H12D, CYTIP, ALOX5AP, SPIB, FCER2, FGD4, LOC339352, SIGLEC10, POU2F2, LRRC32, PLEKHO2, LOC221442, STAT2, LRRC25, DENND1C, LOC100130458, TNFSF9, IRAK2, LOC100129427, CD180, INPP5D, TRAC, CCR6,
HSH2D, HLA-DRB6, WHRN, XYLT1, STAC3, PPM1M, RHEBL1, CACNA2D4, CABP4, KMO, GPR183, C3orf62, CYSLTR1, NPW, SLC7A7, LOC283663, PTPN6, N4BP3, TCP10L, VASH1, HTR2B, LOC100131496, MPV17L2, MBD1, CYBB,
SNHG29, ITGAX, DOCK6, LOC100507254, FCRLA, TBC1D10C, B4GALT1, RCBTB2, RHOG, NOB1, POLR3D, KDM6B, ITGB7, MARF1, TNFRSF13B, KLRC4, BORCS5, CFAP53, IGHD, ACAP1, ARF3, ANGPTL6, SNORA68, IKZF2, ABHD14B,
KIRREL3-AS3, DUSP16, DTX1, FBXO41, LOC100129597, TBX21, TRPM4, ASB8, IGLV3-1, RASGRF1, IRAK4, TLR10, CD69, LAIR1, SP140, AFF3, KCNK13, PEX5, KIAA2013, DACT3, LMBR1L, LTB, GUCD1, ARHGAP25, TNFRSF13C,
LTA, H3C7, APTX, DAPK2, GAS7, TLR8-AS1, GPR18, CERS5, FCRL4, IL16, GCNA, CLEC2D, PFKFB4, GPR82, KANSL2, WAS, ITGB2, WWC3, MYBPC2, PIK3IP1, FCGR2B, KLRC3, MID1IP1, CALHM1, GPR15,
LIMS2, ST6GALNAC6, STAP1, LOC286367, H3C11, TSC22D4, MGC16275, IZUMO4, TTBK2, CD37, LOC100506189, CAMTA2, KRTAP19-3, TCF3, CYTH4, ICOSLG, ZNF384, ACP5, NFATC1, ADAM28, CMTM1, LST1, NFATC3, FOXK1, MYO7B,
GPR65, FCRL5, PIK3R6, LRCH4, LRRN3, HLA-DPB1, RHOH, LOC100131733, ASPNAT, SCARNA2, SLC9A5, GPR34, MPEG1, LOC100129250, KCND1, CD22, NCF4, HLA-DMB, PDE4A, NAPSB, ADAP2, KPLCE, CCR1, SNORA74A, IRAG2,
HLA-DOA, IGKC, AICDA, IGHM, SEPTIN1, TLR6, ADAM29, CXXC1, BORCS6, ITSN2, C16orf86, PDE1B, ACRBP, SH3BP1, HIC1, AMZ1, CD72, ANKRD44, LOC728175, CD1D, SNCB, TBC1D22A, HCST, C9orf57, PIGR,
GUSBP11, LINC00477, TAF8, H4C5, DNAH1, HSF5, ADORA2A, LPAR5, JCHAIN, EXOC3, PARP15, LOC100130275, GRAP2, ANKZF1, MOGAT2, EGR3, MYO1F, SHISA8, PYHIN1, LOC100505639, SEPTIN9, PGGHG, NFATC4, FLT1, CIITA,
GPR61, LSP1, SLA2, KDM4B, PFDN5, BMF, GPER1, SLAMF6, SOX5, TNFRSF1B, SUSD3, SH3TC1, TRAJ41, ENTREP3, PPP1R16B, ARHGAP9, TNNI2, CD209, GPR146, CSNK2A2, PTPRCAP, CMTM2, RNASE6, LRTM2, NEIL1,
SHISAL2A, HCK, SBF1, BANK1, NFKBID, LOC374443, CAMK1, NAT16, NOTCH4, WDFY4, ZSCAN10, WDR81, PTPRO, CDHR1, VN1R10P, RNF41, TCP11L2, DOK3, DENND6B, JSRP1, LOC100506762, P2RY10, CLECL1, MOB3A, OPRL1,
SCN3A, CCDC78, IFNGR1, CEACAM21, BCL2L11, EGR2, LIMD2, LOC100507616, OXNAD1, SLC6A13, UBE2R2, TRANK1, CACNA1A, EGR4, LOC729059, ISL2, ITGAL

Set: NUDHL1 HAEMATOPOIETIC AND LYMPHOID TISSUE
